MP_ABNORMAL_TAIL_MORPHOLOGY
Mus musculus, MSigDB 2026.2.Mm, Mammalian Phenotype Ontology

any structural anomaly of the flexible elongated appendage located at the caudal end of the torso in many species; it is usually continuous with the vertebral column

Exact source: MP:0002111

Members (402):
Lyst, Thap11, Gabrg1, Kntc1, Nsdhl, Snx3, Cask, Fgf9, Irf6, Cgn, Map3k7, Wnt5a, Pnpla1, Rexo1, Barx2, Gusb, Lrp2, Rps20, Rad50, Gpatch8, Gen1, Wls, Plagl1, Pfdn1, Det1,
Hacd2, Tacc3, Shb, Pkdcc, Gna11, Lepr, Pxdn, Ppp1r35, Slc25a1, Zdhhc20, Aktip, Cbl, Hbs1l, Kit, Col1a1, Cx3cr1, Csf1, Lasp1, Phex, Hcfc1, Pappa2, Fgfr2, Pax1, Psen1, Cep57,
Rpl27a, Aars1, Scrib, Pgap3, Lipt2, Noto, Entpd6, Mta1, Mfsd12, Recql4, Brwd3, Prickle1, H2al2a, Trp53, Bicra, Ripk4, G3bp1, Igf2r, Meox1, Myo10, Krt90, Lbr, Gdf11, Dlg1, Lfng,
Aff4, Sc5d, Mllt10, Vstm2a, Tyrobp, Dpf2, Cysltr2, Fgfr1op2, Ehbp1, Cdcp3, Sik3, Dot1l, Fbrsl1, Kmt2a, Creb3l2, Grhl3, Plvap, Hoxd9, Krt2, Map3k4, Scube3, Kitl, Pole4, Tfec, Ccn3,
Kat6a, Jag2, Scx, Col1a2, Por, Lox, Zmym2, Pigq, Zeb1, Ift140, Mc1r, Ift56, Smn1, Hhat, Gt(ROSA)26Sor, Sall4, Porcn, Jak1, Bmp5, Dis3l2, Pstpip2, Fos, Blmh, Chd1l, Traf6,
Scart2, Emsy, Nf1, Shroom3, Dnase1l2, Rpl5, Fat4, Fgf3, F2r, Acan, Mtf2, Surf1, Kdf1, Tcf15, Apaf1, Cpap, Mcoln3, Lmna, Chst14, Ppp5c, Wdr11, Hotair, Thra, Ror2, Krt76,
Edaradd, Tbx1, Uqcc3, Hoxc12, Rpl31, Chrna2, Svep1, Helq, Gmeb2, Fkbp8, Pfn4, Ndel1, Ihh, Mdga2, Fzd7, Acd, Sytl1, Brca1, Lrp6, Pole3, Htr1f, Lrig1, Mysm1, Csnk2a1, Fuz,
Npr2, Ctnnb1, Sfn, Crkl, Bmp10, Gramd1b, Palb2, Mecom, Mkx, Aebp2, Tmed2, Slx4, Col4a2, Zbtb16, Adamts1, Setd5, Mis18bp1, Adamts2, Dvl2, Plxnb2, Nppc, Slc35a3, Epha2, Fgfr3, Cyp26a1,
Ncoa2, Slc26a2, Epha1, Tcea1, Cyld, Slc29a3, Arhgap29, Traf4, Micu1, Adamts9, Nkx3-2, Ptk7, Pfdn5, Med11, Slc35d1, Cyb561, Slmap, Lum, Sox11, Ap3b1, Fras1, Cacna1c, Csgalnact1, Adamtsl2, Celsr1,
Zic3, Vangl2, Jdp2, Etl4, Arsb, Cant1, Rplp1, Rps7, Prkar1a, Traf3ip1, Glg1, Cited2, Trp63, Sp8, Mmp11, Ripply2, Smurf2, Wnt3a, Pcgf3, Chsy1, Dync2li1, Cfd, Dync2i1, Zmynd8, Mthfr,
Tgif1, Rack1, Atp1b1, Ino80c, Col11a1, Krt36, Acp5, Fgr, Ednrb, Hps5, Mthfd1, Aebp1, Hes7, Ttc7, Glce, Pramel17, Rps12, Nemf, Axin1, Tbx6, Krt10, Asphd1, Grhl2, Mdfi, Lamb1,
Pde5a, Dact1, Tfpi, Isyna1, Brd7, Selenop, Slc30a9, Papss2, Alg3, Kdm2b, Pax3, Mitf, Zfp174, Dst, Pa2g4, Srd5a3, Nr6a1, Dll1, Hfe, Mgat1, Sox9, Pcsk5, Flg, Thrb, Bmp7,
Eda, Fbn2, Slc13a1, Myc, Relb, Dmrt2, T, Glmn, Trim61, Lmx1a, Fscn1, Pex3, Ifi27l2a, Krt5, H13, Qki, Lama5, Rc3h1, Capza1, Hoxc10, Tshr, Sass6, Irs1, Ndc1, Ssbp3,
Myo5a, Axin2, Sestd1, Nrarp, Zic2, Ndfip1, Dll3, Thbs2, Dgat2, Hps1, Dock7, Bmpr1a, Xaf1, Rpl24, Dse, Dnaaf2, Sec24b, Spred1, Ints15, Rps21, Ambra1, Slc39a9, Rps19, Bmp2, Oca2,
Xrcc2, Mesp2, Ndufb5, Pard3, Chuk, Hmga2, Cbs, Sox10, Rbm45, Gnaq, Fn1, Hoxc13, Col2a1, Tmem132a, Tpcn2, Coq6, Bmper, Parp4, Twsg1, Bloc1s3, Brca2, Ptch1, Dusp4, Edar, Cdx2,
Kdm7a, Tnfsf11, Mycn, Trip13, Npr3, Eng, Sfrp2, Igf2bp1, Scd2, Lrp4, Clec16a, Rpl38, Ipo9, Fzd3, Dchs1, Fgf7, Msgn1, Csf1r, Cyp51, Hoxb13, Fbxo22, Pfas, Usb1, Nog, Pofut1,
Usf2, Fgfr1
